Organism: Homo sapiens
Source: GenCC gene-disease validity submissions

Genes (1):
- EYA4 (EYA transcriptional coactivator and phosphatase 4): strong (autosomal dominant, Labcorp Genetics (formerly Invitae)) PMID:11159937 PMID:17567890; definitive (autosomal dominant, G2P) PMID:11159937 PMID:17567890

Disease: autosomal dominant nonsyndromic hearing loss 10
Identifier: MONDO:0011031
